ASCL4 (Homo sapiens): relations recorded in curated interaction databases

ASCL4 interacts with ACTA1 (IntAct) [PMID 32814053]; APBB2 (IntAct) [PMID 32814053]; ARAP3 (BioGRID) [PMID 33961781]; ATP1A3 (IntAct) [PMID 32814053]; BMI1 (IntAct) [PMID 34316702]; CASP6 (IntAct) [PMID 32814053]; CCK (IntAct) [PMID 32814053]; CHAT (IntAct) [PMID 32814053]; CRK (IntAct/BioGRID) [PMID 25814554]; CYCS (IntAct) [PMID 32814053]; DMWD (IntAct) [PMID 32814053]; DNAJB6 (IntAct) [PMID 32814053]; DNM1 (BioGRID) [PMID 33961781]; DNM2 (BioGRID) [PMID 33961781]; DR1 (IntAct) [PMID 32814053]; ESR1 (IntAct) [PMID 32814053]; FGFR3 (IntAct) [PMID 32814053]; FHL3 (IntAct/BioGRID) [PMID 32296183]; FOS (IntAct) [PMID 32814053]; FYN (BioGRID) [PMID 33961781]; GRB2 (IntAct) [PMID 32814053]; GRIA1 (IntAct) [PMID 32814053]; GRN (IntAct) [PMID 32814053]; GTF2B (IntAct) [PMID 32814053]; GTF3C3 (IntAct) [PMID 32814053].
ASCL4 interacts with HSPB1 (IntAct) [PMID 32814053]; HTT (IntAct) [PMID 32814053]; ID1 (BioGRID) [PMID 33961781]; ID2 (IntAct/BioGRID) [PMID 32296183, 33961781]; JUN (IntAct) [PMID 25609649]; KIF1B (IntAct) [PMID 32814053]; LAMP2 (IntAct) [PMID 32814053]; MBD3 (IntAct/BioGRID) [PMID 32296183]; OPTN (IntAct) [PMID 32814053]; PCYOX1 (BioGRID) [PMID 33961781]; PDZD4 (IntAct/BioGRID) [PMID 32296183]; PECAM1 (IntAct) [PMID 32814053]; PEX26 (IntAct) [PMID 32814053]; PLD1 (IntAct) [PMID 32814053]; PRPS1 (IntAct) [PMID 32814053]; PSME3IP1 (BioGRID) [PMID 33961781]; RAB11A (IntAct) [PMID 32814053]; RAN (IntAct) [PMID 32814053]; RNF11 (IntAct) [PMID 32814053]; SPRED1 (IntAct) [PMID 32814053]; SRC (IntAct) [PMID 32814053]; TCF12 (IntAct/BioGRID/HPRD) [PMID 14516699, 25416956, 32296183, 33961781]; TCF3 (BioGRID) [PMID 33961781]; TCF4 (IntAct/BioGRID) [PMID 25416956, 32296183]; TSC1 (IntAct) [PMID 32814053].
ASCL4 interacts with UBQLN1 (IntAct) [PMID 32814053]; VIM (IntAct) [PMID 32814053]; VWF (IntAct) [PMID 32814053]; WFS1 (IntAct) [PMID 32814053].